# TG(22:1(13Z)/20:3(5Z,8Z,11Z)/24:1(15Z))

Organism: Homo sapiens
Source: Harmonizome dataset HMDB Metabolites of Enzymes
Set type: metabolite
Association: protein-metabolite associations by manual literature curation
Measurement: association by literature curation

Genes (34):
- APOA1 (apolipoprotein A1)
- APOA4 (apolipoprotein A4)
- APOA5 (apolipoprotein A5)
- APOB (apolipoprotein B)
- APOC3 (apolipoprotein C3)
- APOE (apolipoprotein E)
- CD36 (CD36 molecule (CD36 blood group))
- CEL (carboxyl ester lipase)
- CES1 (carboxylesterase 1)
- CETP (cholesteryl ester transfer protein)
- CPT1A (carnitine palmitoyltransferase 1A)
- CPT1B (carnitine palmitoyltransferase 1B)
- CPT2 (carnitine palmitoyltransferase 2)
- DGAT1 (diacylglycerol O-acyltransferase 1)
- DGAT2 (diacylglycerol O-acyltransferase 2)
- LIPA (lipase A, lysosomal acid type)
- LIPC (lipase C, hepatic type)
- LIPE (lipase E, hormone sensitive type)
- LIPF (lipase F, gastric type)
- LIPG (lipase G, endothelial type)
- LPL (lipoprotein lipase)
- MGLL (monoglyceride lipase)
- MOGAT1 (monoacylglycerol O-acyltransferase 1)
- MOGAT2 (monoacylglycerol O-acyltransferase 2)
- MOGAT3 (monoacylglycerol O-acyltransferase 3)
- MTTP (microsomal triglyceride transfer protein)
- P4HB (prolyl 4-hydroxylase subunit beta)
- PLB1 (phospholipase B1)
- PNLIP (pancreatic lipase)
- PNLIPRP1 (pancreatic lipase related protein 1)
- PNLIPRP2 (pancreatic lipase related protein 2 (gene/pseudogene))
- PNPLA3 (patatin like domain 3, 1-acylglycerol-3-phosphate O-acyltransferase)
- PNPLA4 (patatin like domain 4, phospholipase and triacylglycerol lipase)
- SLC27A1 (solute carrier family 27 member 1)

Link: http://www.hmdb.ca/metabolites/HMDB51613
